Organism: Homo sapiens
Source: GenCC gene-disease validity submissions

Genes (1):
- NFIA (nuclear factor I A): strong (autosomal dominant, Ambry Genetics); definitive (autosomal dominant, Illumina) PMID:10518556 PMID:15632069

Disease: chromosome 1p32-p31 deletion syndrome
Identifier: MONDO:0013396
